Organism: Mus musculus
Source: Mouse Genome Informatics, Mammalian Phenotype annotations of single-gene genotypes

Genes whose perturbation gives this phenotype (23):
- Pik3ca (phosphatidylinositol-4,5-bisphosphate 3-kinase catalytic subunit alpha): Pik3ca<tm1Jdo>/Pik3ca<tm1Jdo> PMID:17540175
- Chy7: Chy7/Chy7<+>
- Angptl4 (angiopoietin-like 4): Angptl4<Gt(OST352973)Lex>/Angptl4<Gt(OST352973)Lex> PMID:17609370; Angptl4<tm1Lex>/Angptl4<tm1Lex> PMID:17609370
- Chy5: Chy5/Chy5<+> PMID:12644183
- Chy11: Chy11/Chy11<+>
- Vegfc (vascular endothelial growth factor C): Vegfc<tm1Ali>/Vegfc<+> PMID:14634646
- Syk (spleen tyrosine kinase): Syk<tm1Tyb>/Syk<tm1Tyb> PMID:7477352
- Flt4 (FMS-like tyrosine kinase 4): Flt4<Chy>/Flt4<+> PMID:11592985; Flt4<tm2Ali>/Flt4<+> PMID:18519586; Flt4<tm1.1Ichi>/Flt4<+> PMID:20179099
- Clec1b (C-type lectin domain family 1, member b): Clec1b<tm1.2Arte>/Clec1b<tm1.2Arte> PMID:22186994
- Plcg2 (phospholipase C, gamma 2): Plcg2<tm1Ichi>/Plcg2<tm1Ichi> PMID:19056831; Plcg2<al>/Plcg2<al> PMID:19056831
- Hras (Hras proto-oncogene, GTPase): Hras<tm1Mok>/Hras<tm1Mok> PMID:20179099
- Chy13: Chy13/Chy13<+>
- Pik3r1 (phosphoinositide-3-kinase regulatory subunit 1): Pik3r1<tm1Dfr>/Pik3r1<tm1Dfr> PMID:11062485; Pik3r1<tm2Dfr>/Pik3r1<tm2Dfr>
- Chy10: Chy10/Chy10<+>
- Chy12: Chy12/Chy12<+>
- Chy8: Chy8/Chy8<+>
- Sox18 (SRY (sex determining region Y)-box 18): Sox18<Ra>/Sox18<+>; Sox18<Ragl>/Sox18<+> PMID:12748961; Sox18<Ragl>/Sox18<Ragl> PMID:12748961; 1 more
- Chy2: Chy2/Chy2<+>
- Heg1 (heart development protein with EGF-like domains 1): Heg1<tm1Mlkn>/Heg1<tm1Mlkn> PMID:19151727
- Angpt2 (angiopoietin 2): Angpt2<tm1Gdy>/Angpt2<tm1Gdy> PMID:12361603
- Nras (Nras proto-oncogene, GTPase): Nras<tm1Mok>/Nras<tm1Mok> PMID:20179099
- Chy9: Chy9/Chy9<+>
- Chy6: Chy6/Chy6<+> PMID:12644183

Phenotype: chylous ascites
the extravasation of milky triglyceride-rich chyle into the peritoneal cavity; often a secondary symptom of neoplasms
Identifier: MP:0012080
Parent terms: is a ascites
